Phenotype: adult olfactory receptor neuron Or35a
Species: Drosophila melanogaster
Database: FlyBase phenotype annotations (phenotypic class, or the anatomical structure affected)
Description: Olfactory receptor neuron (ORN) that expresses the Odorant receptor (Or) 35a (Benton et al., 2025). Its dendrite transduces signals from an antennal coeloconic ac3 sensillum (of either type) (Benton et al., 2009; Prieto-Godino et al., 2017). Its axon innervates antennal lobe glomerulus VC3, bilaterally, fasciculating with the antennal lobe commissure (Couto et al., 2005; Schlegel et al., 2021). It detects alcohols produced by yeast and is required for the enhancement of the proboscis extension reflex in response to yeast odors in combination with low-viscosity food (Oh et al., 2021). It develops from an Nba precursor (Benton et al., 2025). There are approximately 15-20 of these cells on each side (Benton et al., 2025).
Identifier: FBbt:00067039
Synonyms: adult ORN (Or35a); adult ORN ac3B; adult ORN Or35a; ORN_VC3
Parent terms: is a antennal olfactory receptor neuron of coeloconic sensillum; is a bilateral antennal lobe receptor neuron

Genes whose perturbation gives this phenotype (1):
- Sema1a (Semaphorin 1a): Sema1a<k13702> (cell non-autonomous, somatic clone) PMID:17224402
